Gene set: Negative Regulation of Response to Biotic Stimulus (GO:0002832)
Species: Homo sapiens
Database: Enrichr library GO Biological Process 2026
Set type: genes annotated to a Gene Ontology biological process
Resource: http://www.geneontology.org/

Genes (51):
- ACOD1 (aconitate decarboxylase 1)
- ATG12 (autophagy related 12)
- ATG5 (autophagy related 5)
- AURKB (aurora kinase B)
- BANF1 (barrier to autointegration nuclear assembly factor 1)
- C1QBP (complement C1q binding protein)
- CACTIN (cactin, spliceosome C complex subunit)
- CARD16 (caspase recruitment domain family member 16)
- CARD8 (caspase recruitment domain family member 8)
- CEP63 (centrosomal protein 63)
- DDX39A (DExD-box helicase 39A)
- DEFB114 (defensin beta 114)
- DEFB118 (defensin beta 118)
- DHX58 (DExH-box helicase 58)
- DTX4 (deltex E3 ubiquitin ligase 4)
- IFI16 (interferon gamma inducible protein 16)
- IFT54 (intraflagellar transport 54)
- IL37 (interleukin 37)
- ILRUN (inflammation and lipid regulator with UBA-like and NBR1-like domains)
- IRAK3 (interleukin 1 receptor associated kinase 3)
- IRGM (immunity related GTPase M)
- ITCH (itchy E3 ubiquitin protein ligase)
- LACRT (lacritin)
- LILRA2 (leukocyte immunoglobulin like receptor A2)
- LTF (lactotransferrin)
- LYAR (Ly1 antibody reactive)
- MAPKBP1 (mitogen-activated protein kinase binding protein 1)
- MUL1 (mitochondrial E3 ubiquitin protein ligase 1)
- NFKBIL1 (NFKB inhibitor like 1)
- NLRC3 (NLR family CARD domain containing 3)
- NLRP4 (NLR family pyrin domain containing 4)
- NMI (N-myc and STAT interactor)
- PARP1 (poly(ADP-ribose) polymerase 1)
- PCBP2 (poly(rC) binding protein 2)
- PIM1 (Pim-1 proto-oncogene, serine/threonine kinase)
- PPM1B (protein phosphatase, Mg2+/Mn2+ dependent 1B)
- PTPN6 (protein tyrosine phosphatase non-receptor type 6)
- RNF26 (ring finger protein 26)
- SFN (stratifin)
- SIGIRR (single Ig and TIR domain containing)
- SIRPA (signal regulatory protein alpha)
- SMAD3 (SMAD family member 3)
- TNFAIP3 (TNF alpha induced protein 3)
- TRAFD1 (TRAF-type zinc finger domain containing 1)
- TREX1 (three prime repair exonuclease 1)
- TRIB1 (tribbles pseudokinase 1)
- TRIM21 (tripartite motif containing 21)
- TYRO3 (TYRO3 protein tyrosine kinase)
- USP38 (ubiquitin specific peptidase 38)
- YWHAZ (tyrosine 3-monooxygenase/tryptophan 5-monooxygenase activation protein zeta)
- ZDHHC18 (zDHHC palmitoyltransferase 18)
